# Intestinal fibrosis

Organism: Homo sapiens
Source: DisGeNET, all sources
Class: Anatomical Abnormality

Score below 0.1, mostly text-mined (65):
TGFB1, TNFSF15, IL17A, NFE2L2, ACAD8, ACTB, RUNX2, COMP, PPARG, MMRN1, MIR200B, NR0B1, AHR, ANK1, RHOA, CDH11, COL1A2, COL3A1, CRK, MAPK14, CCN2, FCGR3A, FCGR3B, FGF2, FH,
FOSL2, FPR2, GABPA, IL6, INPP5D, SMAD7, MMP2, MMP9, MPZ, MYD88, PMP22, MAPK1, PTHLH, CCL2, SMN1, SMN2, SRF, STAT6, TGFB1I1, TIMP1, TNF, AIMP2, IL36R, SPHK1, CH25H,
GRAP2, AHSA1, RNF19A, POLDIP2, RHOD, IL22, IL23A, GDE1, ATG16L1, NOD2, IL33, CLEC4D, MIR200A, CCR2, WWC2-AS1

UMLS: C3544347
